Organism: Homo sapiens
Source: miEAA, miRTarBase mature

microRNAs (54):
- hsa-miR-125a-3p
- hsa-miR-129-5p
- hsa-miR-149-5p
- hsa-miR-21-5p
- hsa-miR-212-5p
- hsa-miR-215-3p
- hsa-miR-302a-3p
- hsa-miR-302b-3p
- hsa-miR-302c-3p
- hsa-miR-302d-3p
- hsa-miR-302e
- hsa-miR-3064-5p
- hsa-miR-324-3p
- hsa-miR-3663-5p
- hsa-miR-3672
- hsa-miR-371a-5p
- hsa-miR-371b-5p
- hsa-miR-372-3p
- hsa-miR-372-5p
- hsa-miR-373-3p
- hsa-miR-373-5p
- hsa-miR-378a-5p
- hsa-miR-3934-5p
- hsa-miR-4294
- hsa-miR-4757-5p
- hsa-miR-4794
- hsa-miR-500b-3p
- hsa-miR-512-3p
- hsa-miR-520a-3p
- hsa-miR-520b-3p
- hsa-miR-520c-3p
- hsa-miR-520d-3p
- hsa-miR-520e-3p
- hsa-miR-6131
- hsa-miR-616-5p
- hsa-miR-640
- hsa-miR-6504-5p
- hsa-miR-664a-5p
- hsa-miR-6744-3p
- hsa-miR-6773-3p
- hsa-miR-6778-3p
- hsa-miR-6790-3p
- hsa-miR-6793-3p
- hsa-miR-6821-3p
- hsa-miR-6822-3p
- hsa-miR-6843-3p
- hsa-miR-6848-3p
- hsa-miR-6864-3p
- hsa-miR-6878-3p
- hsa-miR-6879-3p
- hsa-miR-760
- hsa-miR-764
- hsa-miR-8055
- hsa-miR-8057

microRNA set: FBXL2
